GO term: transmembrane transport
Species: Xenopus tropicalis
Database: Gene Ontology annotations
Description: The process in which a solute is transported across a lipid bilayer, from one side of a membrane to the other.
Identifier: GO:0055085
Synonyms: membrane transport
Parent terms: is a transport; is a cellular process
Child terms with annotated genes: sulfite transmembrane transport (1); amino acid transmembrane transport (64); xenobiotic transmembrane transport (1); nitrate transmembrane transport (1); nucleotide-sugar transmembrane transport (11); polyol transmembrane transport (5); carbohydrate transmembrane transport (28); monoatomic ion transmembrane transport (458); vacuolar transmembrane transport (1); carbon dioxide transmembrane transport (1); phosphate ion transmembrane transport (9); vitamin transmembrane transport (9); oligopeptide transmembrane transport (14); RNA import into mitochondrion (1); alkanesulfonate transmembrane transport (1); sodium-independent organic anion transport (9); azole transmembrane transport (3); xenobiotic export from cell (6); cytosol to endoplasmic reticulum transport (1); protein transmembrane transport (40); urea transmembrane transport (1); ammonium transmembrane transport (6); purine-containing compound transmembrane transport (9); pyrimidine-containing compound transmembrane transport (5); hydrogen peroxide transmembrane transport (1); import across plasma membrane (107); export across plasma membrane (23); cytosol to Golgi apparatus transport (4); nucleoside transmembrane transport (5); nucleotide transmembrane transport (5); S-adenosyl-L-methionine transmembrane transport (1); polyamine transmembrane transport (9); sulfate transmembrane transport (17); carnitine transmembrane transport (4); carboxylic acid transmembrane transport (64); mitochondrial transmembrane transport (36)
Aspect: biological process
Further genes annotated only to more specific terms: 398
Evidence codes: IBA biological aspect of ancestor; IEA electronic annotation; ISS sequence or structural similarity

Genes annotated directly (2):
- slc39a14 (solute carrier family 39 (zinc transporter), member 14): acts upstream of or within, IEA; ISS
- slc47a2 (solute carrier family 47 (multidrug and toxin extrusion), member 2): acts upstream of or within, ISS; IEA

Genes annotated directly: acts upstream of or within, IEA (455):
abca1, abca10, abca12, abca2, abca3, abca4, abca5, abca8, abca9, abcb1 (provisional), abcb10, abcb11, abcb11.2, abcb1l.2, abcb5, abcb6, abcb8, abcb9, abcc1, abcc5, abcc6, abcc9, abcd1, abcd2, abcd3,
abcd4, abcg2, aqp1, aqp10, aqp2, aqp2l, aqp3, aqp4, aqp5, aqp7, aqp8, aqp9, cacna1a, cacna1b, cacna1c, cacna1e, cacna1f, cacna1g, cacna1h, cacna1i, cacna1s, cat1, cftr, clcn1, clcn2,
clcn3, clcn4, clcn5, clcn6, clcn7, clcnka, clcnkb, cnga1, cnga2, cnga3, cnga4, cngb1, cngb3, flvcr1, flvcr2, gpr155, hcn1, hcn2, hcn4, hvcn1, itpr1, itpr2, itpr3, kcna1, kcna10,
kcna2, kcna3, kcna4, kcna5, kcna6, kcna7, kcnab1, kcnab2, kcnb1, kcnb2, kcnc1, kcnc2, kcnc4, kcnd1, kcnd2, kcnd3, kcnf1, kcng1, kcng2, kcng3, kcng4, kcnh1, kcnh2, kcnh3, kcnh4,
kcnh5, kcnh6, kcnh7, kcnh8, kcnma1, kcnq1, kcnq2, kcnq3, kcnq4, kcnq5, kcns1, kcns2, kcns3, kcnv1, kcnv2, LOC100485192, LOC100485206, LOC100485969, LOC100486462, LOC100486632, LOC100487198, LOC100487834, LOC100487899, LOC100488353, LOC100489305,
LOC100489463, LOC100489930, LOC100490216, LOC100490946, LOC100491288, LOC100491830, LOC100492237, LOC100492409, LOC100492908, LOC100494007, LOC100494817, LOC100495031, LOC100495877, LOC100495963, LOC100497434, LOC100497714, LOC100498108, LOC101732336, LOC101733595, LOC101733960, LOC105945923, LOC105947015, LOC105947301, LOC108644870, LOC116406445,
LOC116406449, LOC116406716, LOC116407817, LOC116408758, LOC116408759, LOC116408760, LOC116409562, LOC116409783, LOC116410345, LOC116411083, LOC116412046, LOC116412277, LOC613053, lrrc8a, lrrc8b, lrrc8c, lrrc8d, lrrc8e, lrrc8e.2, mfsd1, mfsd14b, mfsd14bl, mfsd8, mip, nalcn,
oca2, ryr1, ryr3, scn1a, scn2a, scn3a, scn4a, scn5a, scn8a, sfxn1, sfxn2, sfxn3, sfxn4, sfxn5, slc12a1, slc12a2, slc12a3, slc12a3l, slc12a4, slc12a5, slc12a6, slc12a8, slc12a9, slc13a1, slc13a2,
slc13a3, slc13a4l, slc15a1, slc15a2, slc15a4, slc16a1, slc16a10, slc16a12, slc16a13, slc16a14, slc16a2, slc16a3, slc16a5, slc16a6, slc16a7, slc16a9, slc17a5, slc17a6, slc17a7, slc17a8, slc17a9, slc18a1, slc18a1.3, slc18a1.4, slc18a1.5,
slc18a1.6, slc18a1.7, slc18a1.8, slc18a2, slc18a3, slc18b1, slc22a13, slc22a15, slc22a15.2, slc22a20, slc22a23, slc22a31, slc22a4, slc22a5, slc22a6, slc22a8, slc23a1, slc23a2, slc23a3, slc24a1, slc24a2, slc24a3, slc24a4, slc24a5, slc25a1,
slc25a11, slc25a12, slc25a13, slc25a16, slc25a18, slc25a19, slc25a21, slc25a22, slc25a22l, slc25a23, slc25a24, slc25a25, slc25a26, slc25a29, slc25a30, slc25a36, slc25a37, slc25a39, slc25a4, slc25a40, slc25a42, slc25a43, slc25a45, slc25a47, slc25a48,
slc25a5, slc26a1, slc26a10, slc26a11, slc26a2, slc26a2.2, slc26a3.2, slc26a3.3, slc26a4, slc26a4.2, slc26a4.3, slc26a4l, slc26a5, slc26a6, slc26a7, slc26a9, slc2a1, slc2a10, slc2a11, slc2a11.2, slc2a11.3, slc2a11l2, slc2a12, slc2a2, slc2a3,
slc2a4, slc2a5, slc2a7, slc2a8, slc2a9, slc2a9l, slc30a1, slc30a10, slc30a2, slc30a3, slc30a4, slc30a5, slc30a6, slc30a7, slc30a8, slc30a9, slc33a2, slc35b1, slc35b3, slc35b4, slc35f1, slc35f2, slc35f4, slc35f6, slc37a1,
slc37a2, slc37a3, slc37a4, slc39a1, slc39a10, slc39a11, slc39a12, slc39a13, slc39a1l, slc39a2, slc39a3, slc39a4, slc39a5, slc39a6, slc39a7, slc39a8, slc39a9, slc40a1, slc43a1, slc43a2, slc44a4, slc45a1, slc45a2, slc45a3, slc45a4,
slc46a3, slc47a1, slc49a3, slc49a4, slc5a1, slc5a10, slc5a11, slc5a12, slc5a2, slc5a5, slc5a6, slc5a7, slc5a7-like.2, slc5a8, slc5a9, slc60a1, slc60a2, slc67a1, slc67a2, slc71a1, slc75a1, slc7a1, slc7a10, slc7a11, slc7a13,
slc7a14, slc7a15, slc7a2, slc7a2.2, slc7a3, slc7a4, slc7a5, slc7a6, slc7a7, slc7a8, slc7a9, slc8a1, slc8a2, slc8a3, slc8b1, slc9a1, slc9a2, slc9a2l, slc9a3, slc9a4, slc9a5, slc9a6, slc9a7, slc9a8, slc9a9,
slc9d1, slco1a2, slco1b3, slco1c1, slco2a1, slco2b1, slco3a1, slco4a1, slco4c1, slco5a1, spns1, spns2, sv2a, sv2b, sv2c, svop, svopl, tap1, tap2, tmem266, tomm40, tomm40l, tpcn1, tpcn2, tpte2,
trpa1, trpc2, trpc5, trpm1, trpm2, trpm2l, trpm3, trpm8, trpm8b, trpv2, trpv4, trpv4l, trpv4l.2, trpv4l.3, trpv4l.4, trpv5, trpv6, ucp1, ucp2, ucp3, vdac1, vdac2, vdac3, XB22062446, XB5829846,
XB5937757, XB5954440, XB5993457, XB964897, XB985134

Genes annotated directly: acts upstream of or within, IEA | involved in, IBA (26):
- abcb7 (ATP binding cassette subfamily B member 7)
- abcc10 (ATP binding cassette subfamily C member 10)
- abcc12 (ATP binding cassette subfamily C member 12)
- abcc2 (ATP binding cassette subfamily C member 2)
- abcc3 (ATP binding cassette subfamily C member 3)
- abcc4 (ATP binding cassette subfamily C member 4)
- abcc8 (ATP binding cassette subfamily C member 8)
- LOC100487203 (thymic stromal cotransporter homolog)
- LOC100493583 (multidrug resistance-associated protein 1)
- slc13a4 (solute carrier family 13 member 4)
- slc13a5 (solute carrier family 13 member 5)
- slc15a5 (solute carrier family 15, member 5)
- slc19a2 (solute carrier family 19 member 2)
- slc22a16 (solute carrier family 22 member 16)
- slc22a2 (solute carrier family 22 (organic cation transporter), member 2)
- slc25a32 (solute carrier family 25 (mitochondrial folate carrier), member 32)
- slc2a13 (solute carrier family 2 member 13)
- slc2a6 (solute carrier family 2 (facilitated glucose transporter), member 6)
- slc35b2 (solute carrier family 35 member B2)
- slc44a1 (solute carrier family 44 (choline transporter), member 1)
- slc44a2 (solute carrier family 44 (choline transporter), member 2)
- slc44a3 (solute carrier family 44 member 3)
- slc44a5 (solute carrier family 44 member 5)
- slc46a1 (solute carrier family 46 (folate transporter), member 1)
- slc46a2 (solute carrier family 46 member 2)
- slc9b2 (solute carrier family 9 member B2)

Genes annotated directly: involved in, IBA (30):
abcg1, abcg4, abcg5, abcg8, atp13a1, cstf2, LOC100487354, LOC100489252, mfsd2a, mfsd2b, pex7, slc19a3.2, slc19a3.3, slc19a3.4, slc35a3, slc35a3.2, slc35a4, slc35a5, slc35e1, slc35e4, slc4a1, slc4a10, slc4a11, slc4a2, slc4a3,
slc4a4, slc4a5, slc4a7, slc4a8, slc4a9
